Disease: dilated cardiomyopathy 1V
Species: Homo sapiens
Database: Alliance of Genome Resources disease annotations
Description: A dilated cardiomyopathy that has material basis in mutation in the PSEN2 gene on chromosome 1q31-q42.
Identifier: DOID:0110427
Synonyms: CMD1V
Parent terms: is a autosomal dominant disease; is a dilated cardiomyopathy
Evidence codes: IAGP association of genotype and phenotype

Associated genes (1):
- PSEN2 (presenilin 2): implicated, IAGP
